# familial periodic paralysis

Organism: Mus musculus
Source: Alliance of Genome Resources disease annotations
Evidence codes: IEA electronic annotation

A metal metabolism disorder that is characterized by episodes of muscle paralysis in which the affected muscles become flaccid and the deep tendon reflexes disappear. Between the episodes the affected muscles usually work normally, and that are caused by mutations in genes involved in the sodium and calcium channels in nerve cells.

Associated genes (1):
- Kcnj2 (potassium inwardly-rectifying channel, subfamily J, member 2): implicated via orthology, IEA based on KCNJ2 (Hsa)

Further genes annotated to more specific terms (7):
Scnn1g, Scn4a, Tubb1, Scnn1a, Scnn1b, Cacna1s, Kcne3

Identifier: DOID:1029
Synonyms: familial periodic paralyses; normokalemic periodic paralyses; normokalemic periodic paralysis
Parent terms: is a muscular disease; is a metal metabolism disorder
Child terms with annotated genes: hyperkalemic periodic paralysis (1); hypokalemic periodic paralysis (7)
